BL130 (MSH6)
Homo sapiens, Harmonizome dataset NURSA Protein Complexes

Set type: protein complex
Association: protein-protein complex associations by identification of protein in complex recovered using IP-MS
Measurement: protein complex by immuno-precipitation followed by mass spectrometry

Genes (369):
RPA2 EHBP1L1 XPO1 CAND1 RAD51AP1 NUMA1 SNRPN YY1 GTF2H4 EWSR1 PDXDC1 TCOF1 PPP1CC WDR36 HSPA6 FIP1L1 POLD2 PRPF40A ACTL6A PIAS3 PRC1 MCM10 DDX49 CHERP NOP58
TRIM28 CCT2 FLYWCH1 PAXBP1 PARP1 RAVER1 MTREX POLDIP3 RTF1 HCFC1 MTA2 GTF2I EIF4A3 POLD1 HDAC1 SEPTIN9 TBL1XR1 GNL3L MOB1A CCT3 ILF2 PNO1 EIF4G1 MAGED2 SBNO1
KDM1A ARHGEF2 SEPTIN2 FYTTD1 RPS4Y1 DDX19A IPO5 HELLS NUDC NACA LAS1L RFX5 WIZ PPP1CB RBM25 RBM28 HNRNPH1 RFC1 U2AF1 FNBP4 U2AF2 MSH6 RBBP5 ANLN GATAD2B
HNRNPLL EFTUD2 TOP3A BLM RUVBL1 CUL2 RBM17 IQGAP1 INTS1 EEF1A2 USP39 EIF4A1 SSRP1 CNOT7 HNRNPK GSDME RIF1 HLTF TUBB DNM2 EIF4A2 UBE2S PAGR1 PELP1 NIBAN2
ZNF148 CDC5L QSER1 PMS2 RUVBL2 API5 CHD8 CDC42EP4 DDB1 PCMTD1 SMARCC2 NELFB DIAPH1 KPNA6 PTBP1 DDX39A GTF3C4 ABCF1 RAD54B RAD50 CCT4 SNRNP200 FANCI HIRA POLR1E
TRUB1 GTF3C3 WAPL DDX21 PHF8 PSMA5 TPR WDR3 PATL1 LOC729774 INO80 HDAC2 ARFGAP2 PRPF19 SMC3 DARS1 TOX4 CCAR1 MATR3 CKAP5 KIF22 SMARCC1 NTHL1 RGPD3 RANGAP1
HDAC3 DDX3X HSPA8 SHC1 WDR82 CNN2 GATAD2A YRDC NCAPD3 TUBB4B SMARCAD1 ZSCAN1 DDX46 QKI RPS8 TNK1 RFC4 SYMPK KIF11 KIF4A NONO PIAS2 PKP3 NFATC2IP NR2F6
SMARCE1 EEF1A1 WRNIP1 POLR1A SP1 CMSS1 XAB2 U2SURP ATXN10 DSP DHX15 TUBA3E SFXN3 NFRKB BYSL RNH1 GTSE1 YWHAE RPS3 TUBA1B YWHAZ TUBB6 HNRNPL KHDRBS1 RBBP4
DDX50 POLR2E KIF2C FUBP3 RBM39 SIN3A MKI67 CCNB1 RPS27A STAT5A CDC7 ACTB NOP9 NPM1 ATAD5 SMARCA4 TTK FEN1 LMNA HSP90AB1 NIFK TBK1 PRDX6 GTF3C5 ABCA13
HSPB1 DNM1L KIF18B RIN1 ELAVL1 CTNND1 BHLHE40 NOL11 MAP2K1 DDX5 POLR1F POU2F3 RFC5 NSUN5 AHNAK2 MCM7 COPA KLF5 TAF6L PPP1R10 UCHL5 VIM KIF23 ELF1 POLR1B
HSPA5 TOP2A PRPF31 NACC1 EPRS1 ECT2 RPA1 PCBP1 ATP6V1D NUP155 HSP90AA1 CHTF18 TOP2B CSE1L SCAF4 TMPO PDS5A TRIP13 POLR1C GTF2IRD1 NUP107 TUBAL3 RFC3 FANCD2 CNOT1
RCOR1 LRWD1 GTF3C2 ACTC1 CNOT3 MAD1L1 CD2BP2 TOP1 DDIT4 WDR5 ERCC5 TAF9 XRCC5 ELF2 RFC2 RPRD2 YWHAG FUS SMC1A NUP133 CCT7 DDX52 HSPA1L SMARCA5 PCMT1
GAPVD1 TANC1 HNRNPM BAZ1A PIAS4 TAF10 CCT5 INO80E SLU7 KIFC1 GET4 KPNA1 CDCA5 HNRNPF POLR1G TFIP11 ZFHX4 NOLC1 FOXN2 PLIN3 ALYREF HDLBP DNTTIP1 NELFA WTAP
NUP153 TARDBP SF3B3 HNRNPH2 NDRG1 ETS2 PUF60 TUBA1C UBE2K TOX3 MSH2 KPNB1 HSPA1B CCT8 HNRNPU MYBBP1A BCAS2 MRE11 MBD3 DCD TPX2 NOP56 SNRPA NUP160 CSTA
PCBP2 DDX17 RBBP7 SMC4 DDX3Y NELFCD PRPF8 RANBP2 SART1 CCAR2 COIL RACGAP1 ELOA KPNA2 PPP2CA DIAPH3 MLH1 DSG1 RPLP0
